Gene set: umbilical
Species: Homo sapiens
Database: Harmonizome dataset Phosphosite Textmining Biological Term Annotations
Set type: biological term
Association: protein-biological term associations by occurrence of biological term in abstracts of publications describing phosphosite on protein
Measurement: association by text-mining

Genes (71):
ID1, F3, MAPK14, H3-3A, RPS6KB1, STAT3, APP, PXN, VASP, NOS3, SRC, PAK3, CDH5, RB1, PRKAA1, SELP, LIMK2, IRS1, MAF, MMP14, MYL9, PLCG1, CAV1, PECAM1, MAPK3,
PTEN, PAK1, INSR, CDKN1A, ACE, FLT1, HSPB1, TPM1, GSK3A, MARCKS, AKT2, STK11, FLT4, MYL12B, GSK3B, CTNNB1, PRKCZ, PRKD1, PTK2B, MAP3K5, PLCB3, ENG, PRKCB, PRL, G3BP1,
RPS6KA3, AMOTL2, NRP1, RPS6KA5, MAPK1, STAT1, RELA, FOXO1, ANXA2, KDR, PTK2, FYN, CAMK2A, AKT1, CTTN, RAF1, ACACA, EGFR, RPS6KA1, BRAF, HSPB6
